# ERG_CHEA

Organism: Homo sapiens
Source: Enrichr library ENCODE and ChEA Consensus TFs from ChIP-X
Set type: target genes near binding peaks of a transcription factor in ChIP experiments

Genes (144):
DNAJB6 BATF3 CNIH3 FRAT1 ZNF592 CCDC93 UBE2G2 TACO1 S100A4 SCAMP2 DUSP4 EXOSC9 HERC1 SMIM20 GRPEL1 PURB TTC21A GNL2 LARS2 NCAPH2 SESN3 AK3 PIAS3 RALY TESMIN
RPL22 OGDH CNTLN PSMG4 MAP4 USP19 PHB1 DNAJC8 DDX39A ICMT ACO1 GIMAP1 NAMPT PKNOX1 ZBTB44 UQCRC1 IL10RB TM6SF1 PIGT SERTAD2 LYPLA1 CCNDBP1 TBKBP1 TIPIN ZNF565
EFR3A POLR2J TLCD1 LMX1B GMPPA HEMK2 RANBP2 POP1 MTFR1 BLTP3A TMEM200B CLPB LAMTOR5 PNKP GLCCI1 NIPSNAP2 PHF12 EIF4ENIF1 RBM25 RPP14 CBY1 ZNF341 PAIP1 H4C11 RAB27A
GNG10 NUP155 MRPL33 CALU RAB2A KCTD2 KLHL34 FAM43A CTU1 SHPRH ACSL1 MOB1B ERP29 RNU11 TBX3 SKIC3 PITPNM3 ACTR8 SLC35B4 TP53BP2 LAMP1 SPAG1 LPIN2 MTHFD2L NDRG1
OGFOD2 DLX1 KMT5A STX16 SNAPC3 ELL2 NDUFV3 CTR9 IDI1 SF1 H2BC8 UBP1 BLMH CD164 TTLL4 PARP11 MGAT1 NXPH1 CAPN1 MTFR2 SCNN1B H3C8 TIMM10B ABHD13 MIB1
ICAM4 PSMA2 ENY2 RGP1 NGLY1 SLBP SNAPC5 TKT SDF4 MRE11 CTNNB1 PTPN22 SOD1 CEP192 ERCC8 FAM181B NDUFAF3 ACAP3 CELA1
